# Costello syndrome

Organism: Homo sapiens
Source: DISEASES (Jensen lab), knowledge channel; confidence from 1 to 5

A RASopathy characterized by craniofacial dysmorphology, cardiac defects, mild mental retardation, and high birth weight followed by a failure to thrive and developmental delays.

Genes annotated directly (1):
- HRAS (HRas proto-oncogene, GTPase): confidence 5, MedlinePlus

Identifier: DOID:0050469
Synonyms: CSTLO; faciocutaneoskeletal syndrome; faciocutaneoskeletal syndromes; FCS syndrome; FCS syndromes
Parent terms: is a autosomal dominant disease; is a RASopathy; is a Multiple Abnormalities; is a Craniofacial Abnormalities
